SLC2A3 (Homo sapiens): relations recorded in curated interaction databases

SLC2A3 interacts with AHCY (IntAct) [PMID 28877994]; ALDH1A1 (BioGRID) [PMID 33961781]; CLPP (BioGRID) [PMID 31536960]; CREB3 (IntAct/BioGRID) [PMID 21516116]; CREB3L1 (IntAct/BioGRID) [PMID 32296183]; CTTN (IntAct) [PMID 28877994]; ELAVL1 (BioGRID) [PMID 19322201]; GOLGB1 (IntAct/HPRD) [PMID 16169070]; H2AC20 (BioGRID) [PMID 33961781]; HRAS (BioGRID) [PMID 30442766]; HSPA4 (BioGRID) [PMID 31536960]; HSPA8 (BioGRID) [PMID 32687490]; KRAS (BioGRID) [PMID 30442766, 30639242]; MTNR1A (IntAct/BioGRID) [PMID 26514267]; MTNR1B (IntAct/BioGRID) [PMID 26514267]; NAPA (IntAct) [PMID 28877994]; NAPG (IntAct) [PMID 28877994]; NCSTN (IntAct) [PMID 25893612]; NRAS (BioGRID) [PMID 30442766]; PAICS (BioGRID) [PMID 31536960]; PHGDH (IntAct) [PMID 28877994]; PLEKHA7 (IntAct) [PMID 28877994]; PRKN (BioGRID) [PMID 35256949, 35509820]; PSEN1 (IntAct) [PMID 25893612]; RCN2 (BioGRID) [PMID 31536960].
SLC2A3 interacts with RPN1 (IntAct) [PMID 28877994]; RPRD1B (IntAct) [PMID 28877994]; RPSA (IntAct) [PMID 28877994]; RRBP1 (IntAct) [PMID 28877994]; RSPRY1 (IntAct) [PMID 28877994]; SAFB (IntAct) [PMID 28877994]; SDC4 (IntAct) [PMID 28877994]; SEC13 (IntAct) [PMID 28877994]; SEC23A (IntAct) [PMID 28877994]; SEC23B (IntAct) [PMID 28877994]; SEC24C (IntAct) [PMID 28877994]; SEH1L (IntAct) [PMID 28877994]; SEMA7A (IntAct) [PMID 28877994]; SEPHS1 (IntAct) [PMID 28877994]; SEPTIN2 (IntAct) [PMID 28877994]; SEPTIN7 (IntAct) [PMID 28877994]; SERPINH1 (IntAct) [PMID 28877994]; SET (IntAct) [PMID 28877994]; SETD1A (IntAct) [PMID 28877994]; SF1 (IntAct) [PMID 28877994]; SFPQ (IntAct) [PMID 28877994]; SGF29 (IntAct) [PMID 28877994]; SGTA (IntAct) [PMID 28877994]; SH3GL1 (IntAct) [PMID 28877994]; SH3KBP1 (IntAct) [PMID 28877994].
SLC2A3 interacts with SHKBP1 (IntAct) [PMID 28877994]; SIPA1L3 (IntAct) [PMID 28877994]; SLBP (IntAct) [PMID 28877994]; SLC2A14 (IntAct/BioGRID) [PMID 28514442, 33961781]; SMIM43 (IntAct) [PMID 35810171]; SMN1 (IntAct) [PMID 28877994]; SMN2 (IntAct) [PMID 28877994]; SMTN (IntAct) [PMID 28877994]; SNRNP70 (IntAct) [PMID 28877994]; SNTA1 (BioGRID) [PMID 15123239]; SNW1 (IntAct) [PMID 28877994]; SNX9 (IntAct) [PMID 28877994]; SORBS1 (IntAct) [PMID 28877994]; SORBS2 (IntAct) [PMID 28877994]; SPINT1 (IntAct) [PMID 28877994]; SPTAN1 (IntAct) [PMID 28877994]; SPTBN1 (IntAct) [PMID 28877994]; SQSTM1 (IntAct) [PMID 28877994]; SRC (IntAct) [PMID 28877994]; SRRM2 (IntAct) [PMID 28877994]; SRRT (IntAct) [PMID 28877994]; SSR1 (IntAct) [PMID 28877994]; STOML2 (IntAct) [PMID 28877994]; STON2 (IntAct) [PMID 28877994]; TMEM192 (BioGRID) [PMID 33545068].
SLC2A3 interacts with TRIM67 (BioGRID) [PMID 36215168]; ZRANB1 (BioGRID) [PMID 35944360].